Abnormal Heartbeat MP:0004085
Mus musculus, Enrichr library MGI Mammalian Phenotype Level 4 2024

Set type: genes associated with a phenotype
Resource: http://www.informatics.jax.org/

Genes (12):
- Calm1 (calmodulin 1)
- Cela2a (chymotrypsin-like elastase family, member 2A)
- Cep78 (centrosomal protein 78)
- Ctsl (cathepsin L)
- Fhod3 (formin homology 2 domain containing 3)
- Gzf1 (GDNF-inducible zinc finger protein 1)
- Hcn1 (hyperpolarization activated cyclic nucleotide gated potassium channel 1)
- Mecp2 (methyl CpG binding protein 2)
- Mecr (mitochondrial trans-2-enoyl-CoA reductase)
- Med24 (mediator complex subunit 24)
- Rbm20 (RNA binding motif protein 20)
- Sp4 (trans-acting transcription factor 4)
